Organism: Homo sapiens
Source: Harmonizome dataset GeneRIF Biological Term Annotations
Set type: biological term
Association: gene-biological term associations from literature-supported statements describing functions of genes
Measurement: association by literature curation

Genes (336):
ABAT, ABCD1, ACE, ACE2, ACKR3, ADAM23, ADM2, ADRB2, ADRB3, AGER, AGT, AHR, AKT2, ALDH1A3, APOE, APP, AQP5, ARF1, ASIC1, ATF4, ATF6, AVP, BDNF, BECN1, BMP4,
BMPR2, C1QBP, C1QTNF3, CACNA1C, CAMP, CAPNS1, CASR, CCL18, CCNA2, CD4, CDC45, CDH1, CDK2, CDK5, CDK5R1, CDKN1A, CDT1, CEACAM3, CFTR, CHRNA4, CILK1, CLU, CNKSR2, CNNM2, CNR1,
COMT, COTL1, CRH, CSNK1E, CTAG1B, CXCL12, CXCR4, CYP2D6, CYP3A4, DBH, DCD, DDC, DDIT3, DEFB4A, DICER1, DISC1, DSG3, DYSF, EDN1, EGFR, EGLN3, EIF2AK2, ELAVL1, ELP1, EPAS1,
EPO, EPOR, ERBB2, ERBB4, ESR1, ESR2, F11R, F13A1, F2, F3, FAS, FASLG, FBN1, FGF2, FGFR1, FLNA, FMR1, FOXC2, FOXP2, FTO, FXN, GABBR1, GABRB3, GBF1, GFRA3,
GH1, GHRL, GNAI1, GNAS, GNRH1, GNRHR, GP1BA, GPHA2, GPSM1, GPX1, GRIN2B, GSK3B, GSTA3, HAVCR2, HCRT, HEBP1, HES1, HGF, HIF1A, HLA-E, HLA-G, HMOX1, HP, HSF1, HSP90B1,
HSPA5, HSPA8, HTR1A, HTR1B, HTR2C, HTT, IFNB1, IFT25, IGF1, IGF1R, IGFBP3, IGFBP5, IL10, IL1B, IL6, IL6R, INS, INSL3, INSR, IPO4, ISL1, ITGA2B, ITGAM, ITGB2, ITGB3,
JUN, KISS1, KISS1R, KLK3, KLRC1, KLRD1, KMT2A, LEP, LEPR, LMX1B, LPL, LRP1, LRPAP1, LRRK2, MAG, MAPT, MCM10, MDM2, MECP2, MEIS1, MEIS2, MGAT5, MIR302A, MIR31, MRTFB,
MSRB1, MYC, MYH9, MYO5A, MYRIP, NEWENTRY, NFKB1, NGFR, NID1, NID2, NOS3, NOTCH1, NOTCH2, NOX1, NOX4, NOXA1, NPC2, NPY, NR5A1, NRP1, NRP2, NTRK2, NTS, OCRL, OPRM1,
OR2AG1, OXT, P2RY1, P2RY12, PAX6, PBX1, PDCD10, PDPK1, PDX1, PENK, PER2, PIK3CA, PLAT, PLET1, PLG, PNMT, PNOC, PNPLA6, PON1, POU2F2, POU5F1, PPARG, PPP5C, PPRC1, PRDX2,
PRDX3, PRKDC, PRNP, PROK1, PROK2, PROS1, PRUNE2, PSG1, PTHLH, PTK2, PTK2B, PTP4A1, PTP4A2, PTP4A3, PTPN22, RAB1B, RAB25, RAB27B, RAC1, RAN, RASGRP3, RELA, RET, RLN1, RLN2,
RNASEL, RNASET2, RNF4, RTN4RL1, RTN4RL2, SCN5A, SCNN1A, SELENOP, SELPLG, SEMA3A, SEMA3C, SERPINE1, SERPINF1, SESN3, SH3PXD2A, SIRT1, SKAP1, SLC18A2, SLC24A3, SLC26A4, SLC2A4, SLC38A2, SLC41A1, SLC6A4, SMPDL3A,
SNCA, SOD1, SORT1, SOX10, SPG7, SPIB, SPP1, ST14, STAB1, STAT3, SYK, TAC3, TACR1, TACR3, TAL1, TAS1R2, TAS1R3, TERT, TFG, TFPI, TGFB1, TGFB3, TGM2, TH, THRA,
THRB, TLR3, TNC, TNF, TNFAIP3, TNFRSF11A, TNFRSF11B, TNFRSF8, TNFSF11, TNFSF13, TNFSF8, TNNC1, TNR, TP53, TRIM68, TRPC3, TRPC6, TRPM6, TRPM7, TRPV3, TRPV4, TSLP, TXN, TXN2, TXNRD1,
TXNRD2, UBXN1, UCP2, UCP3, VDR, VEGFA, VHL, VKORC1, VTCN1, XBP1, ZEB2

Gene list: systems
